Organism: Homo sapiens
Source: Harmonizome dataset Guide to Pharmacology Protein Ligands of Receptors
Set type: ligand (protein)
Association: receptor-ligand (protein) associations by expert curation
Measurement: association by literature curation

Genes (1):
- CCR4 (C-C motif chemokine receptor 4)

Set: CCL17
chemokine (C-C motif) ligand 17. This antimicrobial gene is one of several Cys-Cys (CC) cytokine genes clustered on the q arm of chromosome 16. Cytokines are a family of secreted proteins involved in immunoregulatory and inflammatory processes. The CC cytokines are proteins characterized by two adjacent cysteines. The cytokine encoded by this gene displays chemotactic activity for T lymphocytes, but not monocytes or granulocytes. The product of this gene binds to chemokine receptors CCR4 and CCR8. This chemokine plays important roles in T cell development in thymus as well as in trafficking and activation of mature T cells. [provided by RefSeq, Sep 2014] (NCBI Entrez Gene Database, 6361)
Link: http://www.guidetopharmacology.org/GRAC/LigandDisplayForward?ligandId=6361
